GO term: regulation of T cell activation
Species: Danio rerio
Database: Gene Ontology annotations
Description: Any process that modulates the frequency, rate or extent of T cell activation.
Identifier: GO:0050863
Synonyms: regulation of T lymphocyte activation; regulation of T-cell activation; regulation of T-lymphocyte activation
Parent terms: is a regulation of lymphocyte activation
Regulates: regulates T cell activation
Child terms with annotated genes: regulation of T cell proliferation (7); regulation of T cell differentiation (15); regulation of alpha-beta T cell activation (7); negative regulation of T cell activation (9); positive regulation of T cell activation (16)
Aspect: biological process
Evidence codes: IEA electronic annotation; ISS sequence or structural similarity

Genes annotated directly (1):
- kat2a (lysine acetyltransferase 2A): involved in, ISS

Genes annotated directly: involved in, IEA (6):
zgc:153911, si:dkey-169i5.4, si:dkey-224b4.5, si:dkey-208m12.2, zgc:123297, zgc:162154

Further genes annotated to more specific terms (37):
- b2m (beta-2-microglobulin)
- cd28 (CD28 molecule)
- mhc2d8.35b2 (major histocompatibility complex class II d8.35b2)
- mhc2d4b (major histocompatibility complex class II d4b)
- dock8 (dedicator of cytokinesis 8)
- b2ml (beta-2-microglobulin, like)
- phf6 (PHD finger protein 6)
- pag1 (phosphoprotein membrane anchor with glycosphingolipid microdomains 1)
- foxp3a (forkhead box P3a)
- ambra1b (autophagy and beclin 1 regulator 1b)
- ripor2 (RHO family interacting cell polarization regulator 2)
- mhc2d8.46a (major histocompatibility complex class II d8.46a)
- mhc2d8.35a1 (major histocompatibility complex class II d8.35a1)
- zgc:153759 (zgc:153759)
- ambra1a (autophagy and beclin 1 regulator 1a)
- arg1 (arginase 1)
- sh3rf1 (SH3 domain containing ring finger 1)
- opa1 (OPA1 mitochondrial dynamin like GTPase)
- si:dkey-1h24.6 (si:dkey-1h24.6)
- med14 (mediator complex subunit 14)
- loxl3b (lysyl oxidase like 3b)
- brd4 (bromodomain containing 4)
- si:ch211-67e16.3 (si:ch211-67e16.3)
- mhc2dbb (major histocompatibility complex class II DBB gene)
- mhc2dhb (major histocompatibility complex class II DHB gene)
- mettl3 (methyltransferase like 3)
- loxl3a (lysyl oxidase like 3a)
- mhc2dga (major histocompatibility complex class II DGA gene)
- ndrg1b (N-myc downstream regulated 1b)
- tnfaip8l2a (tumor necrosis factor, alpha-induced protein 8-like 2a)
- cyria (CYFIP related Rac1 interactor A)
- tnfaip8l2b (tumor necrosis factor, alpha-induced protein 8-like 2b)
- irf7 (interferon regulatory factor 7)
- hspa4l (heat shock protein family A (Hsp70) member 4 like)
- zmp:0000001006 (zmp:0000001006)
- si:dkey-70p6.1 (si:dkey-70p6.1)
- bcl6aa (BCL6 transcription repressor aa)
